Organism: Mus musculus
Source: miEAA, miRTarBase mature

microRNAs (8):
- mmu-miR-377-3p
- mmu-miR-590-3p
- mmu-miR-369-3p
- mmu-miR-344d-3p
- mmu-miR-410-3p
- mmu-miR-374b-5p
- mmu-miR-344e-3p
- mmu-miR-874-3p

microRNA set: Hexim1
